Organism: Escherichia coli K-12 MG1655
Source: iModulonDB, dataset modulome
Method: independent component analysis of an RNA expression compendium
Expression variance explained: 0.18%

Member genes:
- galT (b0758): galactose-1-phosphate uridylyltransferase [Energy production and conversion]
- galE (b0759): UDP-glucose 4-epimerase [Cell wall/membrane/envelope biogenesis]
- mglC (b2148): D-galactose/methyl-galactoside ABC transporter membrane subunit [Carbohydrate transport and metabolism]
- mglA (b2149): D-galactose/methyl-galactoside ABC transporter ATP binding subunit [Inorganic ion transport and metabolism]
- mglB (b2150): D-galactose/methyl-galactoside ABC transporter periplasmic binding protein [Carbohydrate transport and metabolism]
- galS (b2151): DNA-binding transcriptional dual regulator GalS [Transcription]
- galP (b2943): galactose:H(+) symporter [Amino acid transport and metabolism]

iModulon: Galactose iModulon
Regulator: RpoS+GalR+GalS+Crp
Function: Galactose transport and catabolism
Category: Carbon Metabolism
Overlap with the known regulon: precision 71%, recall 71%
